microRNA set: adult locomotory behavior
Species: Mus musculus
Database: miEAA, miRPathDB GO Biological process mature

microRNAs (1):
mmu-miR-211-5p
